COPI vesicle coat
Danio rerio, Gene Ontology annotations

One of two multimeric complexes that forms a membrane vesicle coat. The mammalian COPI subunits are called alpha-, beta-, beta'-, gamma-, delta-, epsilon- and zeta-COP. Vesicles with COPI coats are found associated with Golgi membranes at steady state.

Identifier: GO:0030126
Synonyms: coatomer
Parent terms: is a vesicle coat; part of Golgi apparatus; part of COPI-coated vesicle membrane
Aspect: cellular component
Evidence codes: IBA biological aspect of ancestor; IEA electronic annotation

Genes annotated directly (2):
- copg2 (coat protein complex I subunit gamma 2): part of, IEA; IBA
- copb1 (coat protein complex I subunit beta 1): part of, IEA; IBA
